Atypical scarring of skin
Homo sapiens, Enrichr library DisGeNET

Set type: genes associated with a disease
Resource: https://www.disgenet.org

Genes (87):
ABCA4, AGBL5, AHI1, ARHGEF18, ARL2BP, ARL6, ATP7A, BBS2, BEST1, CA4, CDHR1, CERKL, CFAP418, CLRN1, CNGA1, CNGB1, COL7A1, CRB1, CRX, DHDDS, ERCC6, ERCC8, EYS, FAM161A, FSCN2,
GATA1, GUCA1B, HGSNAT, IDH3B, IFT140, IFT172, IMPDH1, IMPG2, KIZ, KLHL7, LRAT, MAK, MERTK, NCSTN, NEK2, NR2E3, NRL, OFD1, PCARE, PDE6A, PDE6B, PDE6G, PLOD1, POMGNT1, PRCD,
PROM1, PRPF3, PRPF31, PRPF4, PRPF6, PRPF8, PRPH2, RBP3, RDH12, REEP6, RGR, RHO, RLBP1, ROM1, RP1, RP2, RP9, RPE65, RPGR, SAG, SCAPER, SEMA4A, SLC7A14, SNRNP200, SPATA7,
TFAP2A, TGFBR1, TGFBR2, TOPORS, TTC8, TUB, TULP1, UROS, USH2A, ZNF408, ZNF469, ZNF513
